Organism: Macaca mulatta
Source: Gene Ontology annotations
Aspect: cellular component
Evidence codes: IBA biological aspect of ancestor; IEA electronic annotation

Genes annotated directly (1):
- NUP35 (nucleoporin 35): part of, IBA

Genes annotated directly: part of, IEA (10):
NUP98, RANBP2, TPR, ZC3HC1, PCID2, MAD1L1, NUP153, CETN3, MCM3AP, ENY2

GO term: nuclear pore nuclear basket
A filamentous, cage-like assembly on the nuclear face of the nuclear pore complex (NPC). In S. cerevisiae, Mlp1p and Mlp2p are two major components of the NPC nuclear basket. In vertebrates, Tpr is a major component.
Identifier: GO:0044615
Parent terms: is a nuclear protein-containing complex; part of nuclear pore
